Organism: Homo sapiens
Source: GeneSigDB
Tissue: Colon
Study organism: Human
Platform: affy_U133Plus2
Source paper: PMID 16510598, Table21

Genes (23):
ZBTB18, COL13A1, ITGB8, SOX4, TNIK, RNF43, MNS1, INSIG1, S100A14, COL12A1, ATXN7, EPN3, BDH2, CALB2, S100A4, F3, ANKRD22, MAN1A1, PXDN, MAP2, GASK1B, ADAM19, SLC38A1

Signature: Colon_Boyer06_37genes
Table 2. Oxaliplatin overlapping gene set
